tRNA (guanosine(34)-2'-O-ribose)-methyltransferase activity
Saccharomyces cerevisiae S288C, Gene Ontology annotations

Catalysis of the reaction: guanosine(34) in tRNA + S-adenosyl-L-methionine = 2'-O-methylguanosine(34) in tRNA + H+ + S-adenosyl-L-homocysteine.

Identifier: GO:0106340
Synonyms: tRNA (guanosine(34)-2'-O)-methyltransferase activity
Parent terms: is a tRNA (guanine) methyltransferase activity
Aspect: molecular function
Evidence codes: IBA biological aspect of ancestor; IDA direct assay; IEA electronic annotation

Genes annotated directly (1):
- TRM7 (tRNA methyltransferase TRM7): enables, IDA PMID:31586407; IBA; IEA
